# polyubiquitin modification-dependent protein binding (GO:0031593)

Organism: Homo sapiens
Source: miEAA, GO Annotations indirect mature

microRNAs (458):
hsa-let-7a-2-3p, hsa-let-7a-5p, hsa-let-7b-5p, hsa-let-7c-3p, hsa-let-7c-5p, hsa-let-7d-5p, hsa-let-7e-5p, hsa-let-7f-5p, hsa-let-7g-3p, hsa-let-7g-5p, hsa-let-7i-5p, hsa-miR-100-5p, hsa-miR-103a-3p, hsa-miR-106a-5p, hsa-miR-106b-5p, hsa-miR-1180-3p, hsa-miR-1182, hsa-miR-1207-3p, hsa-miR-122-5p, hsa-miR-1226-3p, hsa-miR-1226-5p, hsa-miR-1227-5p, hsa-miR-1237-3p, hsa-miR-124-3p, hsa-miR-1248,
hsa-miR-1252-5p, hsa-miR-1257, hsa-miR-125a-5p, hsa-miR-125b-5p, hsa-miR-126-3p, hsa-miR-1264, hsa-miR-127-5p, hsa-miR-1271-3p, hsa-miR-1277-5p, hsa-miR-1278, hsa-miR-128-1-5p, hsa-miR-128-2-5p, hsa-miR-129-5p, hsa-miR-1295b-3p, hsa-miR-1295b-5p, hsa-miR-1296-3p, hsa-miR-1296-5p, hsa-miR-1301-3p, hsa-miR-1304-3p, hsa-miR-1304-5p, hsa-miR-1307-3p, hsa-miR-130b-5p, hsa-miR-136-3p, hsa-miR-136-5p, hsa-miR-142-3p,
hsa-miR-142-5p, hsa-miR-143-5p, hsa-miR-148b-5p, hsa-miR-149-5p, hsa-miR-150-5p, hsa-miR-155-5p, hsa-miR-15a-5p, hsa-miR-15b-5p, hsa-miR-16-1-3p, hsa-miR-16-5p, hsa-miR-17-3p, hsa-miR-17-5p, hsa-miR-181a-5p, hsa-miR-181b-5p, hsa-miR-181c-5p, hsa-miR-181d-5p, hsa-miR-183-5p, hsa-miR-186-3p, hsa-miR-186-5p, hsa-miR-188-5p, hsa-miR-18a-5p, hsa-miR-18b-5p, hsa-miR-190a-3p, hsa-miR-1912-3p, hsa-miR-1914-3p,
hsa-miR-1914-5p, hsa-miR-192-5p, hsa-miR-193a-3p, hsa-miR-193b-3p, hsa-miR-195-5p, hsa-miR-196a-5p, hsa-miR-197-3p, hsa-miR-19a-3p, hsa-miR-19b-3p, hsa-miR-200c-3p, hsa-miR-204-5p, hsa-miR-2052, hsa-miR-208a-5p, hsa-miR-208b-5p, hsa-miR-20a-5p, hsa-miR-20b-5p, hsa-miR-21-5p, hsa-miR-210-3p, hsa-miR-211-5p, hsa-miR-2115-3p, hsa-miR-2115-5p, hsa-miR-214-5p, hsa-miR-215-3p, hsa-miR-215-5p, hsa-miR-218-5p,
hsa-miR-22-3p, hsa-miR-221-3p, hsa-miR-221-5p, hsa-miR-222-3p, hsa-miR-223-5p, hsa-miR-2276-5p, hsa-miR-24-3p, hsa-miR-2681-5p, hsa-miR-26b-5p, hsa-miR-27b-3p, hsa-miR-2909, hsa-miR-296-3p, hsa-miR-296-5p, hsa-miR-297, hsa-miR-29a-3p, hsa-miR-29b-3p, hsa-miR-29c-3p, hsa-miR-302a-3p, hsa-miR-302b-3p, hsa-miR-302c-3p, hsa-miR-302d-3p, hsa-miR-302e, hsa-miR-3074-3p, hsa-miR-30a-5p, hsa-miR-30b-5p,
hsa-miR-30c-5p, hsa-miR-30d-5p, hsa-miR-30e-3p, hsa-miR-30e-5p, hsa-miR-31-5p, hsa-miR-3116, hsa-miR-3121-5p, hsa-miR-3125, hsa-miR-3128, hsa-miR-3129-3p, hsa-miR-3130-5p, hsa-miR-3135b, hsa-miR-3144-3p, hsa-miR-3150b-3p, hsa-miR-3151-5p, hsa-miR-3154, hsa-miR-3157-5p, hsa-miR-3158-3p, hsa-miR-3160-5p, hsa-miR-3163, hsa-miR-3168, hsa-miR-3184-3p, hsa-miR-3184-5p, hsa-miR-3185, hsa-miR-3194-5p,
hsa-miR-320a-3p, hsa-miR-323a-5p, hsa-miR-324-3p, hsa-miR-324-5p, hsa-miR-331-3p, hsa-miR-335-5p, hsa-miR-338-3p, hsa-miR-338-5p, hsa-miR-340-5p, hsa-miR-342-3p, hsa-miR-345-3p, hsa-miR-34a-5p, hsa-miR-3606-3p, hsa-miR-361-3p, hsa-miR-361-5p, hsa-miR-3611, hsa-miR-3616-5p, hsa-miR-3650, hsa-miR-3652, hsa-miR-3663-5p, hsa-miR-3667-3p, hsa-miR-3688-3p, hsa-miR-3714, hsa-miR-371a-5p, hsa-miR-371b-5p,
hsa-miR-372-3p, hsa-miR-372-5p, hsa-miR-373-3p, hsa-miR-373-5p, hsa-miR-374a-5p, hsa-miR-378a-5p, hsa-miR-383-5p, hsa-miR-3910, hsa-miR-3911, hsa-miR-3916, hsa-miR-3927-3p, hsa-miR-3934-5p, hsa-miR-410-3p, hsa-miR-423-5p, hsa-miR-424-5p, hsa-miR-4252, hsa-miR-4261, hsa-miR-4262, hsa-miR-4269, hsa-miR-4279, hsa-miR-4325, hsa-miR-4328, hsa-miR-4424, hsa-miR-4430, hsa-miR-4433a-3p,
hsa-miR-4446-3p, hsa-miR-4450, hsa-miR-4458, hsa-miR-4470, hsa-miR-4482-3p, hsa-miR-4482-5p, hsa-miR-4496, hsa-miR-4500, hsa-miR-4514, hsa-miR-455-3p, hsa-miR-4635, hsa-miR-4638-5p, hsa-miR-4650-3p, hsa-miR-4652-3p, hsa-miR-4659a-3p, hsa-miR-4659b-3p, hsa-miR-4662a-3p, hsa-miR-4666a-3p, hsa-miR-4688, hsa-miR-4689, hsa-miR-4691-3p, hsa-miR-4691-5p, hsa-miR-4692, hsa-miR-4714-5p, hsa-miR-4731-5p,
hsa-miR-4735-3p, hsa-miR-4742-5p, hsa-miR-4743-3p, hsa-miR-4746-5p, hsa-miR-4755-5p, hsa-miR-4762-5p, hsa-miR-4768-3p, hsa-miR-4772-5p, hsa-miR-4783-5p, hsa-miR-4784, hsa-miR-4786-3p, hsa-miR-4789-3p, hsa-miR-4795-3p, hsa-miR-4795-5p, hsa-miR-484, hsa-miR-485-5p, hsa-miR-486-5p, hsa-miR-493-5p, hsa-miR-494-3p, hsa-miR-497-5p, hsa-miR-5006-3p, hsa-miR-500b-3p, hsa-miR-501-3p, hsa-miR-5011-5p, hsa-miR-502-3p,
hsa-miR-504-3p, hsa-miR-506-3p, hsa-miR-508-3p, hsa-miR-5088-5p, hsa-miR-5089-5p, hsa-miR-510-3p, hsa-miR-511-3p, hsa-miR-512-3p, hsa-miR-512-5p, hsa-miR-513a-3p, hsa-miR-513c-3p, hsa-miR-513c-5p, hsa-miR-514b-5p, hsa-miR-515-5p, hsa-miR-516a-3p, hsa-miR-516b-3p, hsa-miR-5194, hsa-miR-519d-3p, hsa-miR-519d-5p, hsa-miR-519e-5p, hsa-miR-520a-3p, hsa-miR-520b-3p, hsa-miR-520c-3p, hsa-miR-520d-3p, hsa-miR-520d-5p,
hsa-miR-520e-3p, hsa-miR-520g-3p, hsa-miR-520h, hsa-miR-524-5p, hsa-miR-526b-3p, hsa-miR-539-5p, hsa-miR-542-5p, hsa-miR-544a, hsa-miR-545-3p, hsa-miR-548a-3p, hsa-miR-548a-5p, hsa-miR-548ab, hsa-miR-548ad-5p, hsa-miR-548ae-3p, hsa-miR-548ae-5p, hsa-miR-548ah-3p, hsa-miR-548aj-3p, hsa-miR-548ak, hsa-miR-548am-3p, hsa-miR-548am-5p, hsa-miR-548ao-5p, hsa-miR-548ap-5p, hsa-miR-548aq-3p, hsa-miR-548aq-5p, hsa-miR-548ar-3p,
hsa-miR-548ar-5p, hsa-miR-548as-5p, hsa-miR-548au-5p, hsa-miR-548av-5p, hsa-miR-548ax, hsa-miR-548ay-5p, hsa-miR-548az-3p, hsa-miR-548b-3p, hsa-miR-548b-5p, hsa-miR-548bb-5p, hsa-miR-548c-3p, hsa-miR-548c-5p, hsa-miR-548d-5p, hsa-miR-548e-3p, hsa-miR-548f-3p, hsa-miR-548g-3p, hsa-miR-548h-5p, hsa-miR-548i, hsa-miR-548j-3p, hsa-miR-548j-5p, hsa-miR-548k, hsa-miR-548l, hsa-miR-548m, hsa-miR-548o-5p, hsa-miR-548w,
hsa-miR-548x-3p, hsa-miR-548y, hsa-miR-550a-3-5p, hsa-miR-550a-5p, hsa-miR-550b-2-5p, hsa-miR-551b-5p, hsa-miR-552-3p, hsa-miR-5580-3p, hsa-miR-5583-5p, hsa-miR-5584-3p, hsa-miR-5585-5p, hsa-miR-5586-3p, hsa-miR-5589-5p, hsa-miR-559, hsa-miR-5590-3p, hsa-miR-5591-3p, hsa-miR-567, hsa-miR-5682, hsa-miR-5695, hsa-miR-5698, hsa-miR-570-3p, hsa-miR-573, hsa-miR-574-5p, hsa-miR-577, hsa-miR-580-5p,
hsa-miR-595, hsa-miR-596, hsa-miR-6076, hsa-miR-6083, hsa-miR-6085, hsa-miR-6127, hsa-miR-615-3p, hsa-miR-615-5p, hsa-miR-616-5p, hsa-miR-618, hsa-miR-619-5p, hsa-miR-623, hsa-miR-627-3p, hsa-miR-629-3p, hsa-miR-636, hsa-miR-646, hsa-miR-648, hsa-miR-6499-3p, hsa-miR-6506-5p, hsa-miR-651-3p, hsa-miR-6514-3p, hsa-miR-652-3p, hsa-miR-661, hsa-miR-670-3p, hsa-miR-6715b-5p,
hsa-miR-6729-3p, hsa-miR-6734-3p, hsa-miR-6734-5p, hsa-miR-6738-5p, hsa-miR-6741-3p, hsa-miR-6743-5p, hsa-miR-6747-3p, hsa-miR-6748-3p, hsa-miR-675-5p, hsa-miR-6762-5p, hsa-miR-6770-5p, hsa-miR-6771-3p, hsa-miR-6773-3p, hsa-miR-6778-3p, hsa-miR-6779-3p, hsa-miR-6784-5p, hsa-miR-6789-5p, hsa-miR-6792-3p, hsa-miR-6793-3p, hsa-miR-6797-3p, hsa-miR-6800-5p, hsa-miR-6801-3p, hsa-miR-6807-5p, hsa-miR-6810-3p, hsa-miR-6811-3p,
hsa-miR-6813-5p, hsa-miR-6819-3p, hsa-miR-6831-5p, hsa-miR-6832-3p, hsa-miR-6834-5p, hsa-miR-6838-5p, hsa-miR-6843-3p, hsa-miR-6845-5p, hsa-miR-6846-3p, hsa-miR-6848-3p, hsa-miR-6849-3p, hsa-miR-6858-3p, hsa-miR-6858-5p, hsa-miR-6859-3p, hsa-miR-6859-5p, hsa-miR-6866-3p, hsa-miR-6867-5p, hsa-miR-6868-3p, hsa-miR-6871-3p, hsa-miR-6874-3p, hsa-miR-6875-3p, hsa-miR-6877-3p, hsa-miR-6877-5p, hsa-miR-6879-3p, hsa-miR-6889-3p,
hsa-miR-6890-5p, hsa-miR-6894-3p, hsa-miR-7-5p, hsa-miR-7151-5p, hsa-miR-7152-5p, hsa-miR-7162-5p, hsa-miR-744-5p, hsa-miR-760, hsa-miR-769-5p, hsa-miR-770-5p, hsa-miR-7704, hsa-miR-7705, hsa-miR-7843-3p, hsa-miR-7847-3p, hsa-miR-7977, hsa-miR-7978, hsa-miR-8054, hsa-miR-8073, hsa-miR-8485, hsa-miR-874-5p, hsa-miR-875-5p, hsa-miR-876-3p, hsa-miR-892a, hsa-miR-892b, hsa-miR-9-5p,
hsa-miR-92a-3p, hsa-miR-92b-3p, hsa-miR-93-5p, hsa-miR-933, hsa-miR-935, hsa-miR-96-3p, hsa-miR-98-5p, hsa-miR-99b-5p
